mRNA transcription by RNA polymerase II
Macaca mulatta, Gene Ontology annotations

The cellular synthesis of messenger RNA (mRNA) from a DNA template by RNA polymerase II, originating at an RNA polymerase II promoter.

Identifier: GO:0042789
Synonyms: mRNA transcription from Pol II promoter; mRNA transcription from RNA polymerase II promoter
Parent terms: is a transcription by RNA polymerase II; is a mRNA transcription
Aspect: biological process
Evidence codes: IBA biological aspect of ancestor; IEA electronic annotation; ISS sequence or structural similarity

Genes annotated directly (3):
- C5AR1 (complement C5a receptor 1): involved in, IEA; ISS
- MED1 (mediator complex subunit 1): involved in, IEA; ISS
- POLR2A (RNA polymerase II subunit A): involved in, IBA

Genes annotated directly: involved in, IEA (33):
ANXA2, ATF2, ATF4, CREB1, FOXE3, HLTF, NCBP1, NCBP2, NCOA1, NR1H3, NXPE3, RARA, RXRA, TAF1, TAF10, TAF11, TAF12, TAF13, TAF2, TAF3, TAF4, TAF4B, TAF5, TAF6, TAF7,
TAF8, TBP, TFCP2, THRA, THRB, VDR, ZBTB1, ZIC3
